Gene list: Cercopithecine betaherpesvirus 5 regulatory protein IE2 (gene: UL122)
Species: Homo sapiens
Database: Enrichr library Virus-Host PPI P-HIPSTer 2020
Set type: human proteins that interact, or are predicted to interact, with a virus or viral protein
Resource: http://phipster.org/

Genes (36):
- APP (amyloid beta precursor protein)
- ARFIP2 (ARF interacting protein 2)
- ATM (ATM serine/threonine kinase)
- BAG3 (BAG cochaperone 3)
- BRCA1 (BRCA1 DNA repair associated)
- CDK2 (cyclin dependent kinase 2)
- CSNK2A1 (casein kinase 2 alpha 1)
- CTNNB1 (catenin beta 1)
- DYNC1H1 (dynein cytoplasmic 1 heavy chain 1)
- EP300 (EP300 lysine acetyltransferase)
- ESR1 (estrogen receptor 1)
- FTH1 (ferritin heavy chain 1)
- GRB2 (growth factor receptor bound protein 2)
- GSK3B (glycogen synthase kinase 3 beta)
- H2AX (H2A.X variant histone)
- H4C1 (H4 clustered histone 1)
- HSPA5 (heat shock protein family A (Hsp70) member 5)
- HSPA8 (heat shock protein family A (Hsp70) member 8)
- RAD23B (RAD23 nucleotide excision repair protein B)
- SFN (stratifin)
- SNX2 (sorting nexin 2)
- SRC (SRC proto-oncogene, non-receptor tyrosine kinase)
- STAT1 (signal transducer and activator of transcription 1)
- STAT3 (signal transducer and activator of transcription 3)
- STUB1 (STIP1 homology and U-box containing protein 1)
- TRIB3 (tribbles pseudokinase 3)
- TUBB (tubulin beta class I)
- UBC (ubiquitin C)
- UBD (ubiquitin like modifier D)
- VARS1 (valyl-tRNA synthetase 1)
- YWHAB (tyrosine 3-monooxygenase/tryptophan 5-monooxygenase activation protein beta)
- YWHAE (tyrosine 3-monooxygenase/tryptophan 5-monooxygenase activation protein epsilon)
- YWHAG (tyrosine 3-monooxygenase/tryptophan 5-monooxygenase activation protein gamma)
- YWHAH (tyrosine 3-monooxygenase/tryptophan 5-monooxygenase activation protein eta)
- YWHAQ (tyrosine 3-monooxygenase/tryptophan 5-monooxygenase activation protein theta)
- YWHAZ (tyrosine 3-monooxygenase/tryptophan 5-monooxygenase activation protein zeta)
